# Stromal cells, Prostate

Organism: Homo sapiens
Source: singleCellBase
Tissue: Prostate

Markers, PMID 31317052 (1):
- TIMP3 (TIMP metallopeptidase inhibitor 3)

Papers: Single-cell RNA-Seq analysis identifies a putative epithelial stem cell population in Human primary prostate cells in monolayer and organoid culture conditions
